# RP1-3J17.3

Organism: Homo sapiens
Source: miEAA, NPInter mature

microRNAs (6):
hsa-miR-378d, hsa-miR-378c, hsa-miR-138-2-3p, hsa-miR-378f, hsa-miR-485-3p, hsa-miR-378a-5p
